Organism: Rattus norvegicus
Source: Rat Genome Database disease ontology annotations
Evidence codes: ISO sequence orthology; ISS sequence or structural similarity

Genes annotated directly (7):
- Dnajc21 (DnaJ heat shock protein family (Hsp40) member C21): ISO from CTD; ISO from ClinVar PMID:25741868
- Efl1 (elongation factor like GTPase 1): ISO from ClinVar PMID:25741868
- Sbds (Sbds, ribosome maturation factor): ISO from CTD; ISO from ClinVar PMID:12496757; ISO PMID:12496757; 1 more | susceptibility, ISO from OMIM
- Serpini2 (serpin family I member 2): ISS from MouseDO
- Srp19 (signal recognition particle 19): ISO from ClinVar
- Srp54a (signal recognition particle 54A): ISO from CTD; ISO from ClinVar PMID:25741868
- Wac (WW domain containing adaptor with coiled-coil): ISO from ClinVar PMID:25741868

Disease: Shwachman-Diamond syndrome
A syndrome characterized by exocrine pancreatic insufficiency, bone marrow failure and skeletal abnormalities.
Identifier: DOID:0060479
Synonyms: congenital lipomatosis of pancreas; metaphyseal chondrodysplasia, Shwachman type; pancreatic insufficiency and bone marrow dysfunction; SDS; SDS1; Shwachman-Bodian-Diamond syndrome
Parent terms: is a metaphyseal dysplasia; is a exocrine pancreatic insufficiency; is a lipomatosis; is a Congenital Bone Marrow Failure Syndromes
